# MBD1 (methyl-CpG binding domain protein 1)

Organism: Homo sapiens
Source: ChEA3 tissue library, lung
Content: genes co-expressed with the factor in samples of this tissue

Co-expressed genes (300):
RHOT2, CXXC1, TMEM259, DCAF15, TOP3B, SAFB, CSNK1G2, TJAP1, RNF123, FZR1, AC093838.4, TYK2, TEAD4, TRPC4AP, ZNF282, TRAPPC14, CLASRP, ATP13A1, PXN, DUSP7, LAMA3, POLG, HGS, CEP164, EDC4,
SMG5, NDOR1, PLCG1, RNF31, IPO13, REXO1, ZNF142, COL17A1, DHX16, ZFYVE27, LAMB3, ZBTB17, UPF1, CDK8, SRRT, SGTA, RING1, LAMC2, SF3A2, PRRC2A, EWSR1, PRPF40B, CDK11B, KRI1, LRCH4,
SMPD4, PTBP1, PTPN1, SKIC2, FBXL6, NCDN, MUS81, ATP13A2, GDI1, PRICKLE1, LZTR1, HTR7, ARFGAP1, MMS19, YJU2B, PLCH2, CACTIN, BNC1, RP11-22B23.1, FASTK, ARTN, PORCN, USP36, E4F1, PPIL2,
VARS2, ZNF775, SHC1, PANK4, SMARCD1, SCAP, GGA3, GBF1, CHTF18, CTB-60B18.22, CCDC61, HNRNPAB, CCAR2, XAB2, EZH2, TAF15, H1-10, FAAP100, CEP131, ZNF335, GTF2H4, ZDHHC8, LSM14B, STK25, STK11IP,
SRSF2, SELENOO, DGKZ, PNKP, IZUMO4, ALOXE3, REEP4, ZNF653, RTEL1, SNRNP70, PPP6R2, POLR2A, CMTR1, HIRA, ADCK5, EXOSC10, TMCO6, FRS3, OGFR, LMF2, ZBTB48, RNF126, AKAP8L, LEMD2, PPP4R4,
FBF1, ILF3, MARS1, WDR47, CLK2, SBF1, TAOK2, SF1, CSRNP2, RBM10, KLHL17, SSBP4, ZNF692, MED15, PLEKHN1, LDB1, E2F7, SCAF4, H1-0, NOP2, TRAPPC10, HNRNPM, DHX38, INO80E, SMARCB1,
DUS1L, DIDO1, RAVER1, DAPK3, DNAJC11, RAB35, MLLT1, POM121, SS18, INTS11, RIPPLY2, RELL2, FANCA, UBA1, NOC2L, DLX2, RAD54L, SYNGAP1, SART1, ATXN7L2, PWP2, GMEB2, PPP2R5D, NPHP4, USP19,
ATXN2L, PPAN-P2RY11, ZNF767P, USP21, CCDC71, ELK1, TM9SF4, PPAN, ATG4B, CEP85, DVL2, KCTD13, MMP17, AP3D1, CPSF4, USP35, ACAD9, SHMT2, EEF2, PAXBP1, MAML1, MAP7D1, AARS2, HSF1, EVC2,
PDCD11, FOXJ3, IGHMBP2, AC104650.1, PHRF1, VARS1, TRMT2A, FAM219A, KDM4B, MAPK7, UCKL1, FLYWCH1, GNL1, CDAN1, RNF220, PEAR1, TERT, LIG1, CPSF7, TNPO2, TAFAZZIN, BRPF1, QRICH1, SNAPC4, CABIN1,
KDM2A, SEC14L2, SIRT6, STX16, SULT4A1, KIFC1, TROAP, APBB3, CUL9, FANCG, IL1A, GBA2, SAFB2, CHERP, ELL, CAMK2N2, PPP2R5B, RALGAPB, XXBAC-BPG246D15.9, PPP5C, RANBP10, KHDC4, PITPNM1, VAV2, HOMER3,
DHDDS, NAA80, CDC37, KRABD3, CCHCR1, TFAP2A, DDX12P, SPATA2, ASB1, ODF2, MT1E, CTB-50L17.10, DNMT1, RPS6KB2, FAM168B, CDK11A, ERCC3, THOP1, ABCC10, ULK3, SLC4A3, ASXL1, MIIP, PCED1A, SEPTIN8,
DDX11, CATSPERQ, HOXD11, ZNF740, KLF16, NEMP1, LONP1, RNF40, HNRNPA2B1, PRKRIP1, ROBO3, WDR4, ASNS, TMEM201, ZGPAT, ZNF646, POLRMT, TAF1C, ARHGAP33, PLEKHG5, EVI5L, VAX2, HCG4P5, MYBBP1A, RINT1
